Organism: Arabidopsis thaliana
Source: Gene Ontology annotations
Aspect: molecular function
Evidence codes: IDA direct assay

Genes annotated directly (1):
- AT5G17380 (Thiamine pyrophosphate dependent pyruvate decarboxylase family protein): enables, IDA PMID:34902195

GO term: 2-hydroxyphytanoyl-CoA lyase activity
Catalysis of the reaction: 2-hydroxyphytanoyl-CoA = 2,6,10,14-tetramethylpentadecanal + formyl-CoA.
Identifier: GO:0106376
Parent terms: is a 2-hydroxyacyl-CoA lyase activity
